# NBBCC

Organism: Homo sapiens
Source: DSigDB
Evidence: PubChem bioassay activity

Targets (6):
- TDP1 (tyrosyl-DNA phosphodiesterase 1): Potency 13.3359 uM; Potency 18.3564 uM; Potency 21.136 uM
- CYP1A2 (cytochrome P450 family 1 subfamily A member 2)
- CYP2C9 (cytochrome P450 family 2 subfamily C member 9): Potency 7.9433 uM
- SMN2 (survival of motor neuron 2, centromeric): Potency 17.7828 uM; Potency 28.1838 uM
- CYP3A4 (cytochrome P450 family 3 subfamily A member 4): Potency 25.1189 uM
- CYP2C19 (cytochrome P450 family 2 subfamily C member 19): Potency 5.0119 uM
